Organism: Homo sapiens
Source: Harmonizome dataset ClinVar Gene-Phenotype Associations
Set type: phenotype
Association: gene-phenotype associations by crowd-sourced curation
Measurement: genetic association by literature curation

Genes (1):
BSND

Set: Bartter syndrome type 4
Infantile Bartter syndrome with deafness, a phenotypic variant of Bartter syndrome (see this term) is characterized by maternal polyhydramnios, premature delivery, polyuria and sensorineural deafness and is associated with hypokalemic alkalosis, increased levels of plasma renin and aldosterone, low blood pressure, and vascular resistance to angiotensin II. (Orphanet Rare Disease Ontology, Orphanet_89938)
Link: http://www.omim.org/entry/602522
